Organism: Danio rerio
Source: Gene Ontology annotations
Aspect: biological process
Evidence codes: IBA biological aspect of ancestor; IEA electronic annotation; ISS sequence or structural similarity

Genes annotated directly (4):
- adam17a (ADAM metallopeptidase domain 17a): involved in, IBA; IEA
- adam17b (ADAM metallopeptidase domain 17b): involved in, IEA
- psen1 (presenilin 1): involved in, ISS; IBA
- rbmx (RNA binding motif protein X-linked): involved in, ISS

Genes annotated directly: involved in, IBA (5):
- adam10a (ADAM metallopeptidase domain 10a)
- adam19b (ADAM metallopeptidase domain 19b)
- bace2 (beta-secretase 2)
- psen2 (presenilin 2)
- si:ch1073-396h14.1 (si:ch1073-396h14.1)

GO term: membrane protein ectodomain proteolysis
The proteolytic cleavage of transmembrane proteins and release of their ectodomain (extracellular domain).
Identifier: GO:0006509
Synonyms: ectodomain cleavage
Parent terms: is a membrane protein proteolysis
